# CUEDC2

Organism: Homo sapiens
Source: Harmonizome dataset Pathway Commons Protein-Protein Interactions
Set type: interacting protein
Association: protein-protein associations from low-throughput or high-throughput protein-protein interaction data
Measurement: association by data aggregation

CUE domain containing 2.  (NCBI Entrez Gene Database, 79004)

Genes (15):
CDC20 CDC27 CHUK ESR1 EWSR1 FZR1 IKBKB MAD2L1 MAPK1 MAPK3 PGR PPP1CA PPP1R15A SOCS3 UBC

Link: http://www.ncbi.nlm.nih.gov/gene/79004
